ZNFX1
Homo sapiens, Harmonizome dataset Pathway Commons Protein-Protein Interactions

zinc finger, NFX1-type containing 1.  (NCBI Entrez Gene Database, 57169)

Link: http://www.ncbi.nlm.nih.gov/gene/57169
Set type: interacting protein
Association: protein-protein associations from low-throughput or high-throughput protein-protein interaction data
Measurement: association by data aggregation

Genes (237):
AARS1, ABAT, ABCF1, ACAA1, ACAD9, ACLY, ACO2, ACTB, ACTC1, ACTN1, ACTN4, AHNAK, ALDOA, ALDOC, ANP32A, ANP32B, ANXA2, AP3D1, APEX1, ARF1, ARHGAP1, ARPC4, ASNS, ATIC, ATP2A2,
ATP5F1B, BZW1, CAD, CAND1, CCT7, CDC73, CDK2, CDK5, CFL1, CLIC1, CLTC, CLTCL1, CNDP2, COPA, COPG1, CS, CSE1L, CTSD, CTTN, CUL3, DAGLB, DCPH1, DDX3X, DHX29, DHX9,
DNM1L, DSP, DTD1, DYNC1H1, ECPAS, EEF1A1, EEF1A2, EEF1G, EEF2, EIF4A1, EIF4G3, ENO1, ESYT1, ETFA, EZR, FASN, FERMT2, FIS1, FKBP1A, FLNA, FLNB, G6PD, GANAB, GAPDH, GARS1,
GOT1, GPI, GSN, GTF3C4, HADHA, HADHB, HDHD5, HEBP2, HNRNPA2B1, HNRNPK, HSP90AA1, HSP90AB1, HSP90B1, HSPA1B, HSPA5, HSPA8, HSPA9, HSPB1, HSPD1, HSPE1, HSPH1, HUWE1, HYOU1, IDH1, IDH2,
INPP4B, IPO7, IQGAP1, JUP, KPNB1, KRT10, KRT18, KRT19, KRT77, KRT8, KYNU, LDHA, MARK2, MCM5, MDH2, MED14, MEGF10, MOGS, MTHFD1, MYH10, MYH9, NACA, NHERF1, NIF3L1, NME1,
NME2, NPEPPS, NPM1, NRF1, NSDHL, NUMA1, OPA1, OTUB1, OXSR1, P4HB, PABPC1, PCBP1, PCK2, PDIA3, PDIA4, PFKL, PFKP, PFN1, PGK1, PGM2, PHGDH, PKLR, PKM, PLCB3, PPP2R2D,
PRDX1, PRDX2, PRDX3, PRDX6, PRKAR2A, PRKDC, PRPF8, PRXL2A, PSMA5, PSMA7, PSMB2, PSMC1, PSMC6, PSMD2, PSMD6, PUS1, PYGB, RAB10, RAB1A, RAB7A, RACK1, RAN, RAP2C, RPL18, RPL31,
RPLP0, RPS10, RPS11, RPS14, RPS16, RPS19, RPS2, RPS24, RPS25, RPS7, RTCB, RUVBL1, SARS1, SEC22B, SEC23A, SF3B1, SHMT2, SIN3A, SLC3A2, SPTAN1, SSBP1, SYNCRIP, SYNE1, TAGLN2, TIMM44,
TKT, TMED10, TMX1, TNPO2, TPI1, TPM1, TRAP1, TRIM25, TRIM28, TUBA1A, TUBA1B, TUBA1C, TUBA3C, TUBB, TUBB1, TUBB2A, TUBB3, TUBB4B, TXN, UBC, UBE2D1, UBE2D2, UBE2D4, UBE2L3, UGDH,
VCL, VCP, VPS45, WDR1, XPO5, XRCC5, XRCC6, YBX1, YBX3, YWHAB, YWHAE, YWHAZ
